# glutamate 5-kinase activity

Organism: Sus scrofa
Source: Gene Ontology annotations
Aspect: molecular function
Evidence codes: IEA electronic annotation

Catalysis of the reaction: L-glutamate + ATP = L-glutamyl 5-phosphate + ADP + H+.

Genes annotated directly (1):
- ALDH18A1 (aldehyde dehydrogenase 18 family member A1): enables, IEA

Identifier: GO:0004349
Parent terms: is a phosphotransferase activity, carboxyl group as acceptor; is a amino acid kinase activity
